organelle membrane
Homo sapiens, Gene Ontology annotations

A membrane that is one of the two lipid bilayers of an organelle envelope or the outermost membrane of single membrane bound organelle.

Identifier: GO:0031090
Parent terms: is a membrane; part of membrane-bounded organelle
Child terms with annotated genes: endoplasmic reticulum membrane (1293); vesicle membrane (1338); organelle inner membrane (577); extrinsic component of organelle membrane (28); nuclear membrane (273); mitochondrial membrane (812); Golgi cisterna membrane (94); trans-Golgi network membrane (122); photoreceptor disc membrane (32); bounding membrane of organelle (2371); perinuclear endoplasmic reticulum membrane (4)
Aspect: cellular component
Further genes annotated only to more specific terms: 3903
Evidence codes: IDA direct assay; IMP mutant phenotype; ISS sequence or structural similarity

Genes annotated directly (14):
- SLC66A1 (solute carrier family 66 member 1): located in, IDA PMID:22822152
- SLC22A17 (solute carrier family 22 member 17): located in, IDA PMID:17253959
- ITM2B (integral membrane protein 2B): located in, IDA PMID:10526337
- SLC39A8 (solute carrier family 39 member 8): located in, IDA PMID:12504855
- VOPP1 (VOPP1 WW domain binding protein): located in, IDA PMID:20571887
- RNF152 (ring finger protein 152): located in, IMP PMID:25936802
- TRABD2A (TraB domain containing 2A): located in, IDA PMID:22726442
- TRABD2B (TraB domain containing 2B): located in, IDA PMID:22726442
- MAP1LC3C (microtubule associated protein 1 light chain 3 gamma): located in, ISS PMID:12740394
- SEC16A (SEC16 homolog A, endoplasmic reticulum export factor): located in, IDA PMID:17428803
- TEPSIN (TEPSIN adaptor related protein complex 4 accessory protein): located in, IMP PMID:26542808
- MAP1LC3A (microtubule associated protein 1 light chain 3 alpha): located in, IDA PMID:12740394
- TSPO2 (translocator protein 2): located in, IDA PMID:27641616
- MAP1LC3B (microtubule associated protein 1 light chain 3 beta): located in, ISS PMID:12740394

Genes annotated directly: located in, ISS (4):
- RYR1 (ryanodine receptor 1)
- FAAH (fatty acid amide hydrolase)
- ATP8A1 (ATPase phospholipid transporting 8A1)
- MREG (melanoregulin)
